viral RNA genome packaging
Gallus gallus, Gene Ontology annotations

The packaging of viral RNA (single-stranded or double-stranded) into a nucleocapsid.

Identifier: GO:0019074
Parent terms: is a viral genome packaging
Aspect: biological process
Evidence codes: IEA electronic annotation

Genes annotated directly (1):
- DDX6 (DEAD-box helicase 6): involved in, IEA
